RHOXF1 (Rhox homeobox family member 1)
Homo sapiens, ChEA3 tissue library, other lower GI

Content: genes co-expressed with the factor in samples of this tissue

Co-expressed genes (300):
MGAT4D, RP1-69E11.3, OR8G3, BX842568.2, RP5-1053E7.3, RP11-79E3.1, RP1-209B5.2, RP11-158D2.1, PCNAP3, RP1-69B13.2, RP11-302F12.4, PKMP4, RP11-65B23.3, GS1-44D20.1, MRPL50P2, CTC-490E21.12, OR1N1, AZGP1P2, AC068137.13, AK6P1, HMGB3P4, CLLU1-AS1, RP11-81A1.3, HMGN2P8, RP11-359M6.2,
RP13-1056D16.2, OR7E104P, DDX11L1, CTC-563A5.4, CTD-2262B20.1, SMARCE1P5, ART1, LDHAP2, HSPB3, RP11-163E9.1, GJC3, OR10H1, KRT18P17, RP11-129B9.2, IPMKP1, RPS3AP47, THEM5, MTND2P40, SLAMF6, ELL2P1, ACP7, SEPTIN12, FABP5P1, CH17-53B9.2, RP11-809N15.3,
GNGT1, TUBB8B, RP11-368M16.3, RPS14P4, GPR6, RP11-241F15.1, HSFX1, OR14A2, POLR2MP1, KRT8P31, ELMOD1, CBX3P5, AC006335.11, CTD-2132N18.3, KB-1562D12.3, VENTXP4, RP11-196I18.3, ADRA1A, C1orf174, RP11-176H8.3, ELOCP33, EIF2S2P2, RPL23AP66, TNRC18P1, PNPLA1,
RP11-220H4.6, KANK3, RP11-281O15.5, MYH15, AC111200.2, CBX1P1, RPS10P14, AC118758.1, DDX55, CTBP2P8, POLR3GP1, KRT8P50, MTND4P13, ACBD7, SLC60A2P1, CEACAM22P, RP11-1223D19.1, KRT18P15, PCDH11X, AC092106.1, RP11-799D4.1, RP11-536C10.14, MTND1P4, RP11-383F6.1, RP11-747H12.4,
TANGO2, FBXW10, VASH2, HNRNPLP1, GARIN1B, PSMD10P3, OTOS, PIWIL1, RP11-277P12.6, TBX6, MT1B, PSMA8, CLIC4P1, MTND4LP30, RP11-77H9.1, NIFKP4, RP11-382N13.3, FDPSP5, TTPAL, MTCO1P6, ACKR1, IL31RA, HNRNPKP2, CXCR3, LRRTM4,
UMODL1, RP11-175B9.2, HNRNPKP1, ORC6, CABP4, RP11-1060J15.5, BTF3P11, FITM1, WFDC8, RBMY2FP, RP11-555K12.2, AC110926.4, PRMT8, AP000797.1, RP11-640N20.6, PLEKHG7, LLNLF-173C4.2, CEP104, PMCHL1, GOLGA6A, GGT3P, OR1J2, SHC1P2, GGTLC5P, RP11-192H23.4,
GIPR, RP11-417N10.3, RP5-1028K7.3, GRK4, AC073065.3, TRPM1, STMND1, RP1-159A19.3, ANKRD18A, COG1, DBR1, UQCRHL, CFAP97D1, CYP51A1P3, CEP126, RNF223, RP11-266L9.1, SGK3, HMGB1P14, IL12RB1, HMGB3P24, LINC03042, ADGRD2, GLRA2, SLC25A16,
FAM186A, RP11-538P18.1, RP11-434I12.5, CTA-268H5.9, WDR55, GRAP2, HMGN1P8, SPACA7, ODAPH, RP11-511B7.1, RP11-570L14.1, CDK11A, RNF222, PCNPP5, RP4-796I17.5, RAET1E, GOLGA8K, NOM1, UQCRBP1, MYT1L, CNDP1, SPATA21, CTD-2012J19.1, CTD-2501B8.1, SIM2,
NUP210L, CPNE5, FO538757.2, EPX, MTND6P18, RP11-762H8.2, STRC, AC003006.7, ZBTB49, AC025335.1, RP4-593M8.1, STMN4, RPL9P7, PTPN7, C4orf51, NUP42, TPST2, ANKLE2, JPH3, IFT56, ZNF157, PILRB, NUBPL, RP11-284B18.3, GOSR1,
DDX46, TMEM88, MTCYBP3, ATP6V0A2, CSPP1, PAX2, PLA2G2C, TMEM210, CHST1, GSDMC, RPLP1P11, OR7E29P, MTA3, DOC2A, DSC1, CCDC200, C2CD3, ZNF556, UPF2, YBX1P6, POU5F1B, NLRC5, CBX3P2, GP6, CD200,
TPI1P4, LEO1, C6orf163, PHACTR4, RNF175, CAMK2B, NBPF20, RP11-551L14.4, NPIPB3, ZNF793, TASL, RYR3, H3P16, GPR12, TMEM186, RP11-820K3.2, RP11-532L16.1, SPATA8, DNAH5, FUT2BP, POLR3K, ZNF774, LDHAL6A, RP11-124D2.7, RP11-483G21.3,
ETFBKMT, NIPAL3, TEX29, ARHGDIG, SEH1L, SLC60A1, AADACL2, SAMD15, RP11-433O3.1, CTB-102L5.4, POLB, CCHCR1, ENSA, RP1-296G17.3, NDUFB5P1, MITD1, TMEM191C, C17orf75, FAM131A, POLA2, LSMEM1, C1orf146, PPP1R27, MLIP, SMARCE1P1
